phospholipase A1 activity
Mus musculus, miEAA, miRPathDB GO Molecular function mature

microRNAs (2):
mmu-miR-3093-3p mmu-miR-3470b
